Drug targets in DrugBank (Homo sapiens), target genes, then the drug

IL13: Lebrikizumab
IL13: Tralokinumab
IL15, IL2, PON1: Cefazolin
IL17A: Ixekizumab
IL17A: Secukinumab
IL17F, IL17A: Bimekizumab
IL17RA: Brodalumab
IL1B: Canakinumab
IL1B: Gevokizumab
IL1B, IL1A, IL1RN: Rilonacept
IL1B: TT-301
IL1B: VP025
IL1R1: Anakinra
IL1RL2: Spesolimab
IL2: (1H-indol-3-yl)-(2-mercapto-ethoxyimino)-acetic acid
IL2: 2-[2-(2-Cyclohexyl-2-guanidino-acetylamino)-acetylamino]-N-(3-mercapto-propyl)-propionamide
IL2: 3-Mercapto-1-(1,3,4,9-Tetrahydro-B-Carbolin-2-Yl)-Propan-1-One
IL2: Keyhole limpet hemocyanin
IL2: Methyl (2S)-2-[[2-[(3R)-1-carbamimidoylpiperidin-3-yl]acetyl]amino]-3-[4-(2-phenylethynyl)phenyl]propanoate
IL2: N(2)-carbamimidoyl-N-{2-[4-(3-{4-[(5-carboxyfuran-2-yl)methoxy]-2,3-dichlorophenyl}-1-methyl-1H-pyrazol-5-yl)piperidin-1-yl]-2-oxoethyl}-D-leucinamide
IL2: Roquinimex
IL2: SP2456
IL2: SP4160
IL2, MUC1: TG4010
IL23A, IL12B: Briakinumab
IL23A: Guselkumab
IL23A: Mirikizumab
IL2RA, IL2RB, IL2RG: Aldesleukin
IL2RA, IL2RB: Basiliximab
IL2RA: Camidanlumab tesirine
IL2RA, IL2RB: Denileukin diftitox
IL2RA: Inolimomab
IL2RB, IL2RG: Inbakicept
IL2RB, IL2RG: Nogapendekin alfa
IL31RA: Nemolizumab
IL33: MEDI3506
IL3RA: Relmapirazin
IL3RA: Tagraxofusp
IL4, IL13: Dexpramipexole
IL4, IL13, IL4R: Dupilumab
